Organism: Mus musculus
Source: Mouse Genome Informatics, Mammalian Phenotype annotations of single-gene genotypes

Genes whose perturbation gives this phenotype (2):
- Scs: Scs/+
- bdd: bdd/bdd

Phenotype: prolapsed intervertebral disk
extrusion of the cartilaginous and gelatinous structure found between vertebrae
Identifier: MP:0009079
Synonyms: prolapsed intervertebral disc
Parent terms: is a abnormal intervertebral disk morphology
